Organism: Aspergillus nidulans FGSC A4
Source: Gene Ontology annotations
Aspect: biological process
Evidence codes: IEA electronic annotation

Genes annotated directly (1):
- sconB: involved in, IEA

GO term: response to arsenic-containing substance
Any process that results in a change in state or activity of a cell or an organism (in terms of movement, secretion, enzyme production, gene expression, etc.) as a result of an arsenic stimulus from compounds containing arsenic, including arsenates, arsenites, and arsenides.
Identifier: GO:0046685
Synonyms: response to arsenic
Parent terms: is a response to chemical
